Organism: Homo sapiens
Source: Enrichr library PFOCR Pathways 2023
Set type: genes read from a pathway figure of a published paper
Resource: https://pfocr.wikipathways.org/

Genes (23):
- C1QBP (complement C1q binding protein)
- C1R (complement C1r)
- C1RA
- C1RB
- C1S (complement C1s)
- C1S1
- C1S2
- C2 (complement C2)
- C3 (complement C3)
- C4A (complement C4A (Chido/Rodgers blood group))
- C4B (complement C4B (Chido/Rodgers blood group))
- C5AR1 (complement C5a receptor 1)
- CALR (calreticulin)
- CD46 (CD46 molecule)
- CD55 (CD55 molecule (Cromer blood group))
- CD55B
- CD59 (CD59 molecule (CD59 blood group))
- CD59B
- CLU (clusterin)
- CR1 (complement C3b/C4b receptor 1 (Knops blood group))
- CR2 (complement C3d receptor 2)
- FH (fumarate hydratase)
- FLNB (filamin B)

Gene set: PMC6759579 F5
Study: PMC6759579
